Organism: Homo sapiens
Source: DISEASES (Jensen lab), knowledge channel; confidence from 1 to 5

Genes annotated directly (2):
- RSPO4 (R-spondin 4): confidence 5, MedlinePlus
- FZD6 (frizzled class receptor 6): confidence 5, MedlinePlus

Term: nonsyndromic congenital nail disorder
A nail disease that is characterized by underdevelopment of nails.
Identifier: DOID:0080683
Parent terms: is a physical disorder; is a Malformed Nails
Child terms with annotated genes: nonsyndromic congenital nail disorder 1 (1); nonsyndromic congenital nail disorder 4 (1)
